Organism: Homo sapiens
Source: Harmonizome dataset HMDB Metabolites of Enzymes
Set type: metabolite
Association: protein-metabolite associations by manual literature curation
Measurement: association by literature curation

Genes (26):
P4HB LIPC MTTP DGAT1 PNLIP MOGAT1 LIPG PNLIPRP3 MGLL PNPLA2 CEL LIPF PNLIPRP2 CES1 LPL PLIN4 PLB1 PNLIPRP1 DGAT2 APOC2 PNPLA3 MOGAT3 PNPLA4 MOGAT2 GPAT3
LIPE

Gene set: TG(18:2(9Z,12Z)/16:0/22:5(7Z,10Z,13Z,16Z,19Z))[iso6]
Link: http://www.hmdb.ca/metabolites/HMDB10469
